Transcription factor: Pbx2 (pre B cell leukemia homeobox 2)
Species: Mus musculus
Database: DoRothEA
Confidence scale: A (highest, curated) to E (lowest, predicted from motifs or co-expression)

Confidence C, positive mode of regulation (45):
6430548M08Rik Ankrd11 Arhgap6 Arhgef1 Arhgef2 Bcor Cdyl Crebbp Dennd2b Dlg1 Dnm2 Dyrk1a Dysf Fyn Galnt2 Galnt2l Garnl3 Hip1 Hoxb3 Jarid2 Kdm2b Ksr1 Mapkap1 Mbnl2 Meis1
Mitf Msi2 Nav2 Nbas Nfasc Pacsin2 Phf21a Pik3c2b Pik3r1 Plcg2 Prkcb Qtman Rara Septin9 Slc25a25 Sox6 Tacc1 Tiam2 Tle3 Zfpm2
